# cartilaginous otic capsule

Organism: Mus musculus
Source: Alliance of Genome Resources curated wild-type expression
Aspect: anatomical structure

Genes expressed here (2):
- Nog (noggin): (TS24, RNA in situ) PMID:18096605
- Pou3f4 (POU domain, class 3, transcription factor 4): (TS24, immunohistochemistry) PMID:9667433

Identifier: EMAPA:37467
Parent terms: is a otic capsule
